Gene set: protein localization to membrane raft
Species: Homo sapiens
Database: Harmonizome dataset GO Biological Process Annotations 2015
Description: A process in which a protein is transported to, or maintained in, a location within a membrane raft. (Gene Ontology, GO_1903044)
Link: http://amigo.geneontology.org/amigo/term/GO:1903044
Set type: biological process

Genes (7):
ATP1B1 CAV1 CLIP1 RFTN1 CD24 REEP2 TSC2
